# congenital heart defects, multiple types, 6

Organism: Homo sapiens
Source: GenCC gene-disease validity submissions

Genes (1):
- GDF1 (growth differentiation factor 1): limited (autosomal dominant, Ambry Genetics); strong (autosomal dominant, PanelApp Australia) PMID:32144877; definitive (autosomal recessive, G2P) PMID:17924340 PMID:20413652

Shown not to apply (1):
- GDF1 : no known disease relationship (autosomal dominant, Illumina) PMID:10700179 PMID:17924340

Identifier: MONDO:0013463
